Organism: Homo sapiens
Source: Enrichr library Rummagene transcription factors
Set type: gene sets mined from supplementary tables of open-access papers
Resource: https://rummagene.com/

Genes (65):
LMBRD1, MEGF6, ZNF423, PDZRN3, TMTC2, AFF3, TAFA1, PRKN, ELMO1, CLSTN2, TSHZ3, TIAM1, CDH4, PLCB1, KLHL29, CDH13, KCNH1, SYNPR, FMN2, CACNA2D3, INSC, MTUS2, DAAM2, SLC4A4, SLC24A3,
OTUD7A, EYA1, NPAS3, GRM8, PKHD1, NHS, LDB2, KIRREL3, LMCD1, PAK5, MYO3B, PPP2R2B, STXBP6, CSMD1, ITGA9, SLCO5A1, RAB27B, UNC13C, MYO16, PRDM16, EBF1, ALK, CHST15, FLI1, ADCY1,
COL6A5, SCN2A, TENM4, FBN2, PRXL2A, EDAR, KIF6, ABCG2, ADAMTSL1, DPP6, XYLT1, RANBP17, SDK2, SRGAP1, NTRK3

Gene list: PMC8528285-pbio.3001085.s010.xlsx-Fig S8C-GENE LIST UPLOADED TO ENRICHR MAX KO 3T3 DE NOVO 69 GENES MAX
Study: PMC8528285
